Organism: Homo sapiens
Source: miEAA, miRTarBase mature

microRNAs (3):
- hsa-let-7e-5p
- hsa-miR-124-3p
- hsa-miR-19b-3p

microRNA set: SGSM3
